GO term: extracellular matrix structural constituent
Species: Xenopus tropicalis
Database: Gene Ontology annotations
Description: The action of a molecule that contributes to the structural integrity of the extracellular matrix.
Identifier: GO:0005201
Parent terms: is a structural molecule activity
Child terms with annotated genes: extracellular matrix structural constituent conferring tensile strength (30); extracellular matrix structural constituent conferring compression resistance (2); extracellular matrix constituent conferring elasticity (1); structural constituent of egg coat (6)
Aspect: molecular function
Evidence codes: IBA biological aspect of ancestor; IEA electronic annotation

Genes annotated directly: enables, IEA (17):
- col1a2 (collagen type I alpha 2)
- LOC105945675 (uncharacterized PE-PGRS family protein PE_PGRS20-like)
- col4a5 (collagen, type IV, alpha 5)
- col4a1 (collagen, type IV, alpha 1)
- col5a1 (collagen, type V, alpha 1)
- col5a2 (collagen, type V, alpha 2)
- col24a1 (collagen, type XXIV, alpha 1)
- eln1 (tropoelastin 1)
- col1a1 (collagen, type I, alpha 1)
- col27a1 (collagen, type XXVII, alpha 1)
- col4a2 (collagen, type IV, alpha 2)
- col3a1 (collagen, type III, alpha 1 (Ehlers-Danlos syndrome type IV, autosomal dominant))
- col11a2 (collagen type XI alpha 2)
- col4a6 (collagen, type IV, alpha 6)
- col2a1 (collagen, type II, alpha 1)
- col5a3 (collagen type V alpha 3)
- LOC100495290 (collagen alpha-1(I) chain)

Genes annotated directly: enables, IBA (29):
lama1, lama3, lama5, LOC100485343, LOC100492329, LOC100492852, LOC100493606, LOC100494113, LOC100494280, LOC100495470, LOC100498539, LOC100498542, LOC101730747, LOC108647333, LOC116410388, LOC116410389, LOC116410492, muc19, muc2, muc5ac, muc5acl, otog, otogl, otogl2, sspo,
tecta, tectb, thdl18, vwf

Further genes annotated to more specific terms (25):
zp4.2, emilin1, col9a3, otol1, amelx, col11a1, col18a1, zp4, LOC100494768, emid1, col17a1, ambn, LOC100497103, col26a1, col9a2, col15a1, zp3, zp3.2, col22a1, col7a1, col16a1, zp2, sftpa1, col9a1, LOC100488932
